volume-sensitive chloride channel activity
Danio rerio, Gene Ontology annotations

Enables the transmembrane transfer of a chloride ion by a volume-sensitive channel. A volume-sensitive channel is a channel that responds to changes in the volume of a cell.

Identifier: GO:0072320
Parent terms: is a volume-sensitive anion channel activity; is a chloride channel activity
Aspect: molecular function
Evidence codes: IBA biological aspect of ancestor; ISS sequence or structural similarity

Genes annotated directly (4):
- ttyh1 (tweety family member 1): enables, IBA
- ttyh2l (tweety homolog 2, like): enables, IBA
- ttyh3a (tweety family member 3a): enables, IBA
- ttyh3b (tweety family member 3b): enables, ISS; IBA
